Cell type: Naive B cell, Lymph node, Nodal B-cell lymphoma
Species: Homo sapiens
Database: CellMarker 2.0
Cell Ontology: CL:0000788
Papers: Dissecting intratumour heterogeneity of nodal B-cell lymphomas at the transcriptional, genetic and drug-response levels. Nature cell biology 2020 (PMID 32541878)
Tissue: Lymph node
Condition: Nodal B-cell lymphoma

Marker genes (2):
- CD72 (CD72 molecule): experiment (PMID 32541878)
- IGHM (immunoglobulin heavy constant mu): experiment (PMID 32541878)
